Cilostazol
Homo sapiens, Harmonizome dataset HMDB Metabolites of Enzymes

A lactam that is 3,4-dihydroquinolin-2(1H)-one in which the hydrogen at position 6 is substiuted by a 4-(1-cyclohexyl-1H-tetrazol-5-yl)butoxy group. (Chemical Entities of Biological Interest Ontology, CHEBI_31401)

Link: http://www.hmdb.ca/metabolites/HMDB15297
Set type: metabolite
Association: protein-metabolite associations by manual literature curation
Measurement: association by literature curation

Genes (7):
CYP1A2, CYP2D6, CYP3A5, PDE3A, CYP3A4, CYP2C19, CYP3A7
